Set: heart endothelium
Species: Homo sapiens
Database: Harmonizome dataset TISSUES Text-mining Tissue Protein Expression Evidence Scores
Description: The endothelium, the layer of flat cells lining the closed spaces of the body such as the heart. (BRENDA Tissue and Enzyme Source Ontology, BTO_0004293)
Set type: tissue
Association: protein-tissue associations from automated text-mining of biomedical literature
Measurement: association by text-mining

Genes (106):
NOS3, TGFB2, VCAM1, TGFB1, UBE2G1, LPL, SSRP1, PTP4A2, PITPNB, RXFP4, KNG1, ICAM1, PITPNA, HMOX1, ANXA8, PROKR1, IL18, UBE2I, TNF, NSL1, CD36, FGF21, FGF2, PRMT2, PCTP,
LILRA6, VWF, PAK4, HAS2, TGFB3, SELP, RNF34, EFEMP1, ICAM2, HLA-B, AKT1, FGF1, S100A1, CDH5, BMX, IL1B, MIR21, HBA1, ISL1, RHOA, P2RY2, TGFBR1, EED, HBA2, PTEN,
ACE, NFATC3, IL18BP, HECA, NRG1, NPPA, SLC27A1, SCARB2, MIR210, EDN1, BAD, CXCL3, DCC, PDGFB, ANGPT2, FGF5, NME3, NME4, IFNG, SELE, SELL, NKX2-5, PDGFC, LAT, CDC25B,
SCARB1, COL18A1, F8, THBS2, PROK2, FN1, PTGIS, PLA2G6, CYP2J2, PXN, TIMP1, CA12, CDK1, ANGPT1, GATA4, JMJD6, IRAK1, CASP3, ALB, MAP3K5, SDC4, FGFR1, CXCL16, ID3, HES5,
BMPR1A, GLA, TICAM2, HEXA, MAPK11, XDH
